# ZILEUTON

Organism: Homo sapiens
Source: DSigDB
Evidence: approved drug, ChEMBL activity

Targets (7):
- CYP3A4 (cytochrome P450 family 3 subfamily A member 4)
- CYP2D6 (cytochrome P450 family 2 subfamily D member 6 (gene/pseudogene))
- MMP12 (matrix metallopeptidase 12)
- ALOX5 (arachidonate 5-lipoxygenase)
- CYP2C19 (cytochrome P450 family 2 subfamily C member 19)
- MMP2 (matrix metallopeptidase 2)
- CYP2C9 (cytochrome P450 family 2 subfamily C member 9)
